# Renal Cell Carcinoma 1

Organism: Homo sapiens
Source: Rat Genome Database disease ontology annotations
Evidence codes: IAGP association of genotype and phenotype

Genes annotated directly (1):
- MET (MET proto-oncogene, receptor tyrosine kinase): IAGP from ClinVar; IAGP from ClinVar PMID:14559814; IAGP from ClinVar PMID:21774103; 4 more

Identifier: DOID:9006972
Parent terms: is a renal cell carcinoma
